resistance to chemicals: normal ((-)-anisomycin)
Nakaseomyces glabratus CBS 138, Candida Genome Database phenotype annotations

Parent terms: is a resistance to chemicals: normal

Genes whose perturbation gives this phenotype (1):
- RPL28 (60S ribosomal protein uL15): reduction of function, haploid, classical genetics PMID:37358297
